Organism: Homo sapiens
Source: miEAA, NPInter mature

microRNAs (2):
hsa-miR-141-3p, hsa-miR-200a-5p

microRNA set: NONHSAG009153
